purine ribonucleoside salvage
Caenorhabditis elegans, Gene Ontology annotations

Any process which produces a purine nucleoside from derivatives of it, without de novo synthesis.

Identifier: GO:0006166
Parent terms: is a purine-containing compound salvage; is a nucleoside salvage; is a purine ribonucleoside biosynthetic process
Aspect: biological process
Evidence codes: IBA biological aspect of ancestor; IEA electronic annotation

Genes annotated directly (3):
- hprt-1 (Hypoxanthine phosphoribosyltransferase): involved in, IEA
- pgm-2 (PGM_PMM_I domain-containing protein;Phosphoglucomutase-2): involved in, IBA
- adk-1 (Adenosine kinase): involved in, IEA
